Set: mycn
Species: Homo sapiens
Database: Harmonizome dataset GeneRIF Biological Term Annotations
Description: v-myc avian myelocytomatosis viral oncogene neuroblastoma derived homolog. This gene is a member of the MYC family and encodes a protein with a basic helix-loop-helix (bHLH) domain. This protein is located in the nucleus and must dimerize with another bHLH protein in order to bind DNA. Amplification of this gene is associated with a variety of tumors, most notably neuroblastomas. Multiple alternatively spliced transcript variants encoding different isoforms have been found for this gene. [provided by RefSeq, Jun 2014] (NCBI Entrez Gene Database, 4613)
Set type: biological term
Association: gene-biological term associations from literature-supported statements describing functions of genes
Measurement: association by literature curation

Genes (83):
ABCB1 ABCC4 AHR AKT1 AKT2 ALK ARID3B AURKA BCL11A BIN1 BIRC5 BIRC7 BMI1 CADM1 CCND2 CCND3 CDH1 CDKL5 CDKN2A CRABP2 CTNNB1 DDX1 DKK1 DKK3 DPYSL3
E2F1 EIF5A ERAP1 ERAP2 ESR1 GCLC GLI1 GSK3B HDAC1 HIPK2 HLA-A HMGA1 ID2 ITGA1 KIF1B LIN28B LRRN3 MAX MCL1 MCM7 MDM2 MECP2 MIR101-1 MIR145 MIR184
MIR202 MIR21 MIR210 MIR335 MIR34A MIR9-1 MIRLET7A1 MNT MTOR MYBL2 MYC MYCN MYCNOS NFKB1 NGFR NTRK1 ODC1 PAX3 PHLDA1 PIK3CA PROM1 PTPRD RB1 REL RUNX3
SP1 SP3 SULF2 TFPI2 TGFBI TP53 TRIM32 ZBTB17
